Organism: Xenopus tropicalis
Source: Gene Ontology annotations
Aspect: biological process
Evidence codes: IEA electronic annotation

Genes annotated directly (1):
- tkt (transketolase): acts upstream of or within, IEA

Further genes annotated to more specific terms (6):
shpk, tpi1, LOC105947067, taldo1, rpe, rpia

GO term: glyceraldehyde-3-phosphate metabolic process
The chemical reactions and pathways involving glyceraldehyde-3-phosphate, an important intermediate in glycolysis.
Identifier: GO:0019682
Synonyms: glyceraldehyde 3-phosphate metabolic process; glyceraldehyde 3-phosphate metabolism; glyceraldehyde-3-phosphate metabolism
Parent terms: is a aldehyde metabolic process; is a organophosphate metabolic process; is a carbohydrate derivative metabolic process
Child terms with annotated genes: pentose-phosphate shunt, non-oxidative branch (6); glyceraldehyde-3-phosphate biosynthetic process (1)
